# ectodermal dysplasia 10A

Organism: Danio rerio
Source: Alliance of Genome Resources disease annotations
Evidence codes: IEA electronic annotation

A hypohidrotic ectodermal dysplasia that has material basis in heterozygous mutation in the EDAR gene on chromosome 2q13.

Associated genes (1):
- edar (ectodysplasin A receptor): implicated via orthology, IEA based on EDAR (Hsa)

Identifier: DOID:0111663
Synonyms: anhidrotic ectodermal dysplasia 3; autosomal dominant ectodermal dysplasia-10A; autosomal dominant ectodermal dysplasia 10A, hypohidrotic/hair/tooth type; AUTOSOMAL DOMINANT HYPOHIDROTIC ECTODERMAL DYSPLASIA; AUTOSOMAL DOMINANT HYPOHIDROTIC ECTODERMAL DYSPLASIA SYNDROME; ECTD10A
Parent terms: is a autosomal dominant disease; is a hypohidrotic ectodermal dysplasia
